Organism: Homo sapiens
Source: Harmonizome dataset GO Cellular Component Annotations 2015
Set type: cellular component

Genes (7):
BCL3 NFKB1 NFKB2 NFKBIA REL RELA RELB

Gene set: i-kappab/nf-kappab complex
A protein complex containing an inhibitory-kappaB (I-kappaB/IKB) protein and one or more copies of an NF-kappaB protein. In the resting state, NF-kappaB dimers are bound to I-kappaB proteins, sequestering NF-kappaB in the cytoplasm. (Gene Ontology, GO_0033256)
Link: http://amigo.geneontology.org/amigo/term/GO:0033256
